Organism: Mus musculus
Source: DIANA-TarBase v9

Targets supported by HITS-CLIP (3):
- Nup153 (nucleoporin 153)
- Macf1 (microtubule-actin crosslinking factor 1)
- Cd2ap (CD2-associated protein)

microRNA: mmu-miR-6912-5p
